PMC7533892 F3
Homo sapiens, Enrichr library PFOCR Pathways 2023

Study: PMC7533892
Set type: genes read from a pathway figure of a published paper
Resource: https://pfocr.wikipathways.org/

Genes (9):
IDH1, SIRT3, MDH1, NOX4, ME1, NNT, MAK, ME2, IDH2
